# embryonic digestive tract morphogenesis (GO:0048557)

Organism: Danio rerio
Source: FishEnrichr library GO Biological Process GeneRIF Predicted zscore
Set type: genes predicted for the term from their co-expression with genes already linked to it

Genes (68):
ackr3b ajuba alcamb amotl2a arf1 bmp10 bmp2b cdh5 cdkn1ca cdo1 cdx4 cemip2 dhfr dld dpy30 dvl2 efnb2b ehd1b eif4ebp3l elavl1a ephb4b fbl fgf3 flt1 foxa2
foxc1a fzd7a gar1 gas6 gata2a gata5 gata6 gpc4 heg1 her8a hspb1 igf2b igfbp6b kdr krt8 lamb1a meox1 metap2b nog1 notch1b pes1 plod1a rhoua ror2 rpl22
rpl36 rps19 sae1 selenoh sfrp1a slc16a1b smo sox32 tgfb3 tmem88a tpm4a trpv4 wls wnt2 wnt3 wnt5b yap1 ybx1
